Organism: Homo sapiens
Source: Enrichr library COMPARTMENTS Curated 2025
Set type: proteins located in a subcellular compartment
Resource: https://compartments.jensenlab.org/Search

Genes (33):
- CEP126 (centrosomal protein 126)
- CFAP144 (cilia and flagella associated protein 144)
- CFAP36 (cilia and flagella associated protein 36)
- CIBAR1 (CBY1 interacting BAR domain containing 1)
- CILK1 (ciliogenesis associated kinase 1)
- DISC1 (DISC1 scaffold protein)
- DNALI1 (dynein axonemal light intermediate chain 1)
- DYNC2I1 (dynein 2 intermediate chain 1)
- GLI1 (GLI family zinc finger 1)
- GLI2 (GLI family zinc finger 2)
- GLI3 (GLI family zinc finger 3)
- IFT20 (intraflagellar transport 20)
- IFT52 (intraflagellar transport 52)
- IFT54 (intraflagellar transport 54)
- IFT56 (intraflagellar transport 56)
- IFT57 (intraflagellar transport 57)
- IFT88 (intraflagellar transport 88)
- MAGI2 (membrane associated guanylate kinase, WW and PDZ domain containing 2)
- MOK (MOK protein kinase)
- NPHP3 (nephrocystin 3)
- NPHP4 (nephrocystin 4)
- ODAD2 (outer dynein arm docking complex subunit 2)
- PRKACB (protein kinase cAMP-activated catalytic subunit beta)
- PRKACG (protein kinase cAMP-activated catalytic subunit gamma)
- PRKAR1A (protein kinase cAMP-dependent type I regulatory subunit alpha)
- PRKAR1B (protein kinase cAMP-dependent type I regulatory subunit beta)
- PRKAR2A (protein kinase cAMP-dependent type II regulatory subunit alpha)
- PRKAR2B (protein kinase cAMP-dependent type II regulatory subunit beta)
- PRKCA (protein kinase C alpha)
- SPACA9 (sperm acrosome associated 9)
- SUFU (SUFU negative regulator of hedgehog signaling)
- TULP3 (TUB like protein 3)
- USH1G (USH1 protein network component sans)

Set: CILIARY BASE
